PMC6393973-12885 2019 5322 MOESM1 ESM.xlsx-Diff Data Down-Annotation
Homo sapiens, Enrichr library Rummagene signatures

Study: PMC6393973
Set type: gene sets mined from supplementary tables of open-access papers
Resource: https://rummagene.com/

Labelled down (20):
ANXA10 CFB CYP1B1 F8 FBN1 FXYD3 GABBR1 MX1 MX2 NUPR1 OAS2 RAP1A SEBOX ST6GALNAC2 TRIM31 TXNIP UBD UBE4A VTN XAF1
